Gene class: Unfavorable prognostic genes in Kidney Chromophobe (TCGA) (part 1 of 2)
Species: Homo sapiens
Database: Human Protein Atlas

Genes (1142):
- AACS: (potential, p 1.72e-4)
- AAK1 (AP2 associated kinase 1): (potential, p 6.13e-4)
- AAMDC: (potential, p 3.83e-4)
- ABCF2: (potential, p 4.51e-5)
- ACAA1: (potential, p 6.26e-4)
- ACAP2: (potential, p 7.68e-4)
- ACAT2: (potential, p 8.27e-4)
- ACLY: (potential, p 4.59e-5)
- ACTR2: (potential, p 6.91e-4)
- ACTR6: (potential, p 1.33e-4)
- ADAM15 (ADAM metallopeptidase domain 15): (potential, p 9.75e-4)
- ADIPOR2 (adiponectin receptor 2): (potential, p 7.05e-4)
- AFF1: (potential, p 4.05e-4)
- AFF4: (potential, p 7.35e-5)
- AFG2A: (potential, p 2.01e-4)
- AGBL5: (potential, p 2.20e-4)
- AGK: (potential, p 1.58e-4)
- AGO2 (argonaute RISC catalytic component 2): (potential, p 2.50e-4)
- AGO4: (potential, p 1.55e-6)
- AIG1: (potential, p 9.38e-4)
- AIMP1: (potential, p 1.97e-5)
- AIMP2: (potential, p 7.46e-6)
- AIP: (potential, p 8.79e-4)
- AK2: (potential, p 5.49e-5)
- AK6: (potential, p 3.87e-4)
- ALDH9A1: (potential, p 5.31e-4)
- ALG14: (potential, p 9.58e-4)
- ALKBH8: (potential, p 8.65e-4)
- ALOX5AP: (potential, p 1.91e-4)
- ALPK1: (potential, p 3.25e-4)
- AMACR: (potential, p 6.85e-4)
- AMN1: (potential, p 5.47e-4)
- AMPD3: (potential, p 7.98e-4)
- AMZ2: (potential, p 7.10e-4)
- ANKDD1A: (potential, p 4.29e-5)
- ANKHD1: (potential, p 4.70e-4)
- ANKIB1: (potential, p 2.96e-6)
- ANKRD13A: (potential, p 6.22e-4)
- ANKRD17: (potential, p 1.69e-4)
- ANLN: (potential, p 6.88e-4)
- AP3D1: (potential, p 1.78e-4)
- AP3M2: (potential, p 9.77e-4)
- AP4E1: (potential, p 6.08e-4)
- APEH (acylaminoacyl-peptide hydrolase): (potential, p 6.21e-5)
- API5: (potential, p 6.12e-6)
- APLN (apelin): (potential, p 2.20e-5)
- APPBP2: (potential, p 1.30e-4)
- APPL2 (adaptor protein, phosphotyrosine interacting with PH domain and leucine zipper 2): (potential, p 7.39e-5)
- ARF6: (potential, p 9.10e-4)
- ARFGEF1: (potential, p 2.55e-4)
- ARHGAP12: (potential, p 5.34e-4)
- ARHGAP26: (potential, p 4.14e-4)
- ARHGAP28: (potential, p 9.57e-4)
- ARHGEF25: (potential, p 9.84e-5)
- ARID4B: (potential, p 4.90e-4)
- ARIH1: (potential, p 9.80e-4)
- ARL13B: (potential, p 6.28e-4)
- ARMC1: (potential, p 1.02e-6)
- ARPC1A: (potential, p 5.99e-4)
- ARSK: (potential, p 9.77e-4)
- ASB3: (potential, p 7.80e-4)
- ASDURF: (potential, p 7.35e-6)
- ASF1A: (potential, p 1.99e-4)
- ASF1B: (potential, p 1.21e-6)
- ASPN: (potential, p 2.58e-4)
- ASPSCR1: (potential, p 4.31e-5)
- ATAD2: (potential, p 1.83e-4)
- ATF2: (potential, p 3.80e-4)
- ATF7: (potential, p 9.51e-5)
- ATG10: (potential, p 3.34e-5)
- ATG12: (potential, p 7.17e-4)
- ATG14: (potential, p 2.48e-4)
- ATG4A: (potential, p 9.21e-4)
- ATG7 (autophagy related 7): (potential, p 5.02e-5)
- ATM: (potential, p 1.16e-4)
- ATP11B: (potential, p 2.90e-4)
- ATP13A3: (potential, p 7.06e-5)
- ATP5F1B: (potential, p 6.64e-4)
- ATP5MF: (potential, p 1.77e-7)
- ATP5PB: (potential, p 5.58e-4)
- ATP6V1C1: (potential, p 3.07e-6)
- ATP6V1E2 (ATPase H+ transporting V1 subunit E2): (potential, p 9.33e-4)
- ATXN7L1: (potential, p 1.16e-4)
- AURKA: (potential, p 9.06e-7)
- AURKB (aurora kinase B): (potential, p 3.78e-6)
- AVEN (apoptosis and caspase activation inhibitor): (potential, p 1.71e-6)
- B4GALT4: (potential, p 5.02e-4)
- B4GALT6: (potential, p 8.11e-4)
- B4GAT1 (beta-1,4-glucuronyltransferase 1): (potential, p 4.21e-5)
- BANK1: (potential, p 5.82e-4)
- BAZ1A: (potential, p 6.95e-4)
- BAZ1B: (potential, p 3.06e-4)
- BBS9: (potential, p 8.80e-4)
- BCCIP: (potential, p 5.07e-5)
- BCKDHB: (potential, p 6.12e-4)
- BEST1: (potential, p 9.29e-7)
- BEX5: (potential, p 7.54e-4)
- BIRC5: (potential, p 2.00e-5)
- BLTP3B: (potential, p 6.12e-4)
- BMS1: (potential, p 6.38e-5)
- BNIP3: (potential, p 1.46e-4)
- BPNT2: (potential, p 8.63e-4)
- BRI3: (potential, p 6.79e-5)
- BRK1: (potential, p 9.00e-6)
- BRME1: (potential, p 4.83e-4)
- BROX: (potential, p 4.84e-4)
- BSDC1: (potential, p 2.83e-4)
- BTBD1: (potential, p 8.86e-4)
- BTF3: (potential, p 4.98e-4)
- BUB1: (potential, p 8.26e-5)
- BUB1B: (potential, p 3.70e-4)
- BUB3: (potential, p 5.67e-4)
- BUD31: (potential, p 9.73e-6)
- BZW2: (potential, p 5.21e-4)
- C11orf58: (potential, p 9.19e-4)
- C17orf75 (chromosome 17 open reading frame 75): (potential, p 4.38e-5)
- C1orf159: (potential, p 5.74e-4)
- C1QBP: (potential, p 1.15e-4)
- C1QTNF3: (potential, p 6.28e-6)
- C2CD3: (potential, p 3.75e-4)
- C2orf42: (potential, p 6.43e-4)
- C4orf36: (potential, p 1.95e-4)
- C5orf22: (potential, p 6.63e-4)
- C5orf24: (potential, p 5.22e-4)
- C6orf62: (potential, p 4.39e-4)
- C8orf44-SGK3: (potential, p 6.85e-5)
- C8orf88: (potential, p 8.41e-4)
- CABLES2: (potential, p 9.87e-5)
- CABYR: (potential, p 9.09e-4)
- CACYBP: (potential, p 3.49e-4)
- CALD1: (potential, p 2.70e-4)
- CALM1: (potential, p 7.46e-4)
- CALU: (potential, p 3.50e-4)
- CAMK1: (potential, p 4.62e-6)
- CAMSAP2: (potential, p 1.16e-4)
- CANT1: (potential, p 1.84e-5)
- CAPRIN1: (potential, p 1.70e-5)
- CAPZA2: (potential, p 3.00e-4)
- CARS1 (cysteinyl-tRNA synthetase 1): (potential, p 9.81e-4)
- CASC3: (potential, p 3.46e-4)
- CBL: (potential, p 5.63e-4)
- CBX3: (potential, p 7.36e-4)
- CBX5: (potential, p 2.75e-5)
- CBX8: (potential, p 7.04e-4)
- CCAR2: (potential, p 2.12e-4)
- CCDC43: (potential, p 6.09e-5)
- CCDC47: (potential, p 4.17e-6)
- CCDC74A: (potential, p 4.18e-4)
- CCDC82 (coiled-coil domain containing 82): (potential, p 3.19e-4)
- CCDC91: (potential, p 4.13e-5)
- CCDC93: (potential, p 1.02e-4)
- CCN4: (potential, p 1.23e-4)
- CCNA2: (potential, p 3.24e-4)
- CCNB1: (potential, p 5.21e-4)
- CCNB2: (potential, p 1.33e-5)
- CCNE1: (potential, p 2.39e-4)
- CCP110: (potential, p 6.13e-4)
- CCSAP: (potential, p 3.41e-4)
- CDC20: (potential, p 3.74e-4)
- CDC25A: (potential, p 2.57e-5)
- CDC5L: (potential, p 4.26e-4)
- CDC7: (potential, p 1.00e-4)
- CDCA3: (potential, p 4.03e-4)
- CDCA5: (potential, p 3.44e-4)
- CDCA8 (cell division cycle associated 8): (potential, p 3.91e-4)
- CDH11 (cadherin 11): (potential, p 9.36e-4)
- CDK1: (potential, p 5.73e-5)
- CDK19: (potential, p 4.76e-5)
- CDK2: (potential, p 1.54e-4)
- CDK2AP1: (potential, p 5.85e-4)
- CDK4: (potential, p 8.12e-6)
- CDK5: (potential, p 7.70e-5)
- CDKAL1: (potential, p 4.87e-4)
- CDKN2C: (potential, p 8.30e-10)
- CDKN2D: (potential, p 9.04e-4)
- CDKN3: (potential, p 6.33e-7)
- CDYL: (potential, p 6.99e-4)
- CENPF: (potential, p 1.17e-5)
- CENPH: (potential, p 6.68e-5)
- CENPK: (potential, p 4.87e-4)
- CENPM: (potential, p 9.18e-4)
- CENPO: (potential, p 4.52e-4)
- CENPW: (potential, p 5.01e-8)
- CEP120: (potential, p 2.63e-4)
- CEP131: (potential, p 8.99e-4)
- CEP192: (potential, p 7.33e-4)
- CEP20 (centrosomal protein 20): (potential, p 2.31e-4)
- CEP295: (potential, p 8.99e-5)
- CEP41: (potential, p 7.46e-5)
- CEP43: (potential, p 4.28e-4)
- CEP55: (potential, p 1.27e-5)
- CEP57L1: (potential, p 1.97e-4)
- CEP63 (centrosomal protein 63): (potential, p 9.27e-4)
- CEP70: (potential, p 8.65e-4)
- CEP72: (potential, p 2.03e-5)
- CEP76: (potential, p 9.48e-5)
- CEP97: (potential, p 5.92e-5)
- CETN3: (potential, p 9.89e-5)
- CFAP126: (potential, p 1.71e-5)
- CFAP54: (potential, p 3.95e-4)
- CFAP97: (potential, p 6.76e-4)
- CFL2: (potential, p 1.03e-5)
- CHAF1A (chromatin assembly factor 1 subunit A): (potential, p 7.16e-4)
- CHEK2: (potential, p 4.24e-4)
- CHMP4A: (potential, p 7.64e-4)
- CHMP4C: (potential, p 3.90e-4)
- CHRDL2: (potential, p 7.64e-4)
- CHRNA5: (potential, p 1.36e-4)
- CHURC1: (potential, p 1.88e-4)
- CINP: (potential, p 3.44e-4)
- CKAP2: (potential, p 1.16e-4)
- CKAP5: (potential, p 2.79e-7)
- CKMT2 (creatine kinase, mitochondrial 2): (potential, p 2.46e-6)
- CLASP2: (potential, p 6.47e-4)
- CLCC1: (potential, p 4.94e-5)
- CLGN: (potential, p 3.55e-5)
- CLP1: (potential, p 6.15e-4)
- CLPTM1L: (potential, p 1.73e-5)
- CLPX: (potential, p 5.29e-4)
- CLTC: (potential, p 3.40e-4)
- CNNM4: (potential, p 6.12e-4)
- CNOT2: (potential, p 1.97e-4)
- CNOT4: (potential, p 3.11e-4)
- CNOT6: (potential, p 1.55e-4)
- CNOT8: (potential, p 3.72e-4)
- COA4: (potential, p 2.27e-4)
- COPS5: (potential, p 9.76e-4)
- COPS6: (potential, p 8.21e-6)
- COPS9: (potential, p 2.92e-4)
- COX16: (potential, p 7.88e-5)
- COX7A2: (potential, p 1.16e-4)
- CPLANE1 (ciliogenesis and planar polarity effector complex subunit 1): (potential, p 2.21e-4)
- CPSF2: (potential, p 9.23e-4)
- CPSF6: (potential, p 2.72e-6)
- CPSF7: (potential, p 6.10e-4)
- CPT2: (potential, p 1.28e-4)
- CRCP: (potential, p 9.72e-5)
- CRYBG3: (potential, p 8.80e-4)
- CSNK1A1: (potential, p 3.07e-4)
- CSNK1G1: (potential, p 1.51e-5)
- CSNK1G3: (potential, p 6.47e-4)
- CSTF2: (potential, p 9.46e-6)
- CTDSPL2: (potential, p 9.46e-4)
- CTNNB1: (potential, p 4.23e-4)
- CTR9: (potential, p 3.20e-4)
- CTSB: (potential, p 1.72e-4)
- CTTN: (potential, p 4.20e-4)
- CUL4B: (potential, p 7.32e-4)
- CWC22: (potential, p 9.80e-4)
- CXXC1: (potential, p 1.12e-4)
- CYB561D2: (potential, p 1.87e-4)
- CYBC1 (cytochrome b-245 chaperone 1): (potential, p 1.60e-4)
- CYCS: (potential, p 3.37e-6)
- CYP46A1: (potential, p 2.62e-4)
- CYP51A1 (cytochrome P450 family 51 subfamily A member 1): (potential, p 7.26e-4)
- CYREN: (potential, p 5.50e-5)
- CYTH3: (potential, p 2.41e-4)
- DAAM1: (potential, p 9.07e-5)
- DCAF13 (DDB1 and CUL4 associated factor 13): (potential, p 1.73e-4)
- DCBLD1 (discoidin, CUB and LCCL domain containing 1): (potential, p 6.81e-4)
- DCBLD2: (potential, p 7.24e-4)
- DCK: (potential, p 5.35e-5)
- DCTN4: (potential, p 3.34e-4)
- DCUN1D2: (potential, p 3.53e-4)
- DDHD2: (potential, p 1.63e-4)
- DDI2: (potential, p 1.97e-4)
- DDIT4L: (potential, p 3.09e-4)
- DDX46: (potential, p 1.28e-4)
- DDX49: (potential, p 1.69e-4)
- DDX55 (DEAD-box helicase 55): (potential, p 5.16e-4)
- DEK: (potential, p 1.84e-6)
- DENR: (potential, p 2.41e-5)
- DERL1: (potential, p 3.02e-5)
- DHFR: (potential, p 1.46e-4)
- DHX15: (potential, p 1.75e-4)
- DHX29 (DExH-box helicase 29): (potential, p 1.97e-4)
- DHX36: (potential, p 2.48e-4)
- DHX40 (DEAH-box helicase 40): (potential, p 3.09e-4)
- DIABLO: (potential, p 5.07e-4)
- DIAPH3: (potential, p 7.37e-5)
- DIP2B: (potential, p 3.81e-4)
- DKC1 (dyskerin pseudouridine synthase 1): (potential, p 9.07e-4)
- DLGAP5 (DLG associated protein 5): (potential, p 9.43e-5)
- DMXL1: (potential, p 3.99e-4)
- DNAAF4 (dynein axonemal assembly factor 4): (potential, p 4.11e-4)
- DNAJC13: (potential, p 3.44e-4)
- DNAJC18: (potential, p 1.39e-4)
- DNAL1: (potential, p 1.04e-4)
- DNM1L: (potential, p 2.06e-5)
- DNTTIP2: (potential, p 9.57e-6)
- DOCK4: (potential, p 2.16e-4)
- DPCD: (potential, p 7.58e-4)
- DPP3: (potential, p 1.37e-4)
- DPP9: (potential, p 8.37e-4)
- DROSHA (drosha ribonuclease III): (potential, p 4.90e-4)
- DTWD2: (potential, p 5.73e-4)
- DXO: (potential, p 6.12e-4)
- DYM: (potential, p 2.52e-4)
- DYNC1LI1: (potential, p 6.95e-5)
- DYNLL1: (potential, p 5.36e-5)
- E2F1: (potential, p 1.15e-6)
- EAF1: (potential, p 4.63e-4)
- ECD (ecdysoneless cell cycle regulator): (potential, p 4.79e-5)
- ECHDC1: (potential, p 5.35e-5)
- EEA1: (potential, p 1.01e-4)
- EEF1D (eukaryotic translation elongation factor 1 delta): (potential, p 7.30e-5)
- EEPD1: (potential, p 8.45e-4)
- EFCAB7: (potential, p 1.67e-4)
- EFTUD2: (potential, p 3.75e-4)
- EGLN3: (potential, p 1.45e-5)
- EHBP1L1: (potential, p 4.42e-4)
- EIF2AK1: (potential, p 3.47e-6)
- EIF2AK2: (potential, p 3.55e-6)
- EIF2B1: (potential, p 1.02e-5)
- EIF3B (eukaryotic translation initiation factor 3 subunit B): (potential, p 7.97e-4)
- EIF3L: (potential, p 7.32e-4)
- EIF3M: (potential, p 3.57e-4)
- EIF4EBP1: (potential, p 3.09e-5)
- EIF5A2: (potential, p 4.85e-4)
- ELL2: (potential, p 3.80e-4)
- ELOA: (potential, p 9.53e-4)
- ELOVL4: (potential, p 3.00e-5)
- ELP6: (potential, p 1.29e-5)
- EMC4: (potential, p 5.07e-4)
- EMSY: (potential, p 1.55e-4)
- ENAH: (potential, p 6.45e-4)
- ENO1: (potential, p 7.17e-7)
- ENOPH1 (enolase-phosphatase 1): (potential, p 3.71e-5)
- ENOX2: (potential, p 7.48e-6)
- ENSG00000241489: (potential, p 3.73e-4)
- ENSG00000258989: (potential, p 5.03e-5)
- ENSG00000283809: (potential, p 6.95e-5)
- ENSG00000284292: (potential, p 6.37e-4)
- ENSG00000287856: (potential, p 9.85e-4)
- ENSG00000288637: (potential, p 9.06e-4)
- EPS8: (potential, p 2.73e-4)
- ERC1: (potential, p 6.46e-4)
- ERI1: (potential, p 3.67e-5)
- ERICH2: (potential, p 8.41e-4)
- ERLIN2: (potential, p 3.31e-4)
- ERP29: (potential, p 5.16e-4)
- ESF1: (potential, p 1.12e-4)
- ESRP1: (potential, p 2.45e-4)
- EXOC4 (exocyst complex component 4): (potential, p 5.47e-4)
- EXOSC10 (exosome component 10): (potential, p 8.51e-4)
- EZH2: (potential, p 1.07e-4)
- FAAP24 (FA core complex associated protein 24): (potential, p 7.83e-6)
- FAM111B: (potential, p 1.09e-5)
- FAM135A: (potential, p 4.86e-5)
- FAM169A: (potential, p 6.12e-4)
- FAM76A (family with sequence similarity 76 member A): (potential, p 7.98e-4)
- FANCD2 (FA complementation group D2): (potential, p 1.89e-4)
- FANCI: (potential, p 1.46e-6)
- FARP1 (FERM, ARH/RhoGEF and pleckstrin domain protein 1): (potential, p 5.11e-4)
- FARSA: (potential, p 4.54e-4)
- FASTKD4: (potential, p 4.54e-6)
- FBN1: (potential, p 5.17e-5)
- FBXL4: (potential, p 9.15e-5)
- FBXO25: (potential, p 6.02e-5)
- FBXO28: (potential, p 9.42e-4)
- FBXO4: (potential, p 4.75e-4)
- FBXO45: (potential, p 3.24e-4)
- FBXO5: (potential, p 6.60e-4)
- FBXW7: (potential, p 2.30e-4)
- FBXW8: (potential, p 4.90e-4)
- FERRY3: (potential, p 4.87e-5)
- FH: (potential, p 8.42e-4)
- FIBIN: (potential, p 9.17e-4)
- FIGNL1 (fidgetin like 1): (potential, p 1.00e-3)
- FIP1L1 (factor interacting with PAPOLA and CPSF1): (potential, p 7.35e-5)
- FIS1 (fission, mitochondrial 1): (potential, p 5.46e-4)
- FKBP2: (potential, p 1.67e-4)
- FKBP3: (potential, p 2.90e-4)
- FNDC3B: (potential, p 7.45e-5)
- FNTA: (potential, p 1.07e-5)
- FOXM1: (potential, p 1.83e-4)
- FRK: (potential, p 6.97e-4)
- FRRS1: (potential, p 1.32e-6)
- FRYL: (potential, p 2.01e-4)
- FUT8: (potential, p 1.05e-4)
- G3BP1: (potential, p 1.27e-4)
- G3BP2: (potential, p 9.23e-4)
- GABPB1: (potential, p 8.85e-4)
- GANAB: (potential, p 3.55e-4)
- GARS1: (potential, p 2.02e-5)
- GATAD2B: (potential, p 5.33e-4)
- GBE1: (potential, p 3.33e-5)
- GCHFR: (potential, p 5.41e-5)
- GCN1: (potential, p 8.80e-4)
- GDAP2: (potential, p 1.69e-5)
- GEMIN5: (potential, p 3.93e-5)
- GEN1: (potential, p 3.21e-4)
- GGA3: (potential, p 3.32e-4)
- GGT7: (potential, p 2.69e-4)
- GINS1: (potential, p 7.31e-4)
- GLIPR1L2: (potential, p 6.17e-5)
- GLRX3: (potential, p 9.86e-4)
- GNA13: (potential, p 8.14e-4)
- GNB1: (potential, p 4.08e-5)
- GOLIM4 (golgi integral membrane protein 4): (potential, p 8.63e-4)
- GPATCH2L: (potential, p 2.71e-5)
- GPATCH4: (potential, p 2.39e-5)
- GPN2: (potential, p 6.21e-4)
- GPR160 (G protein-coupled receptor 160): (potential, p 1.18e-5)
- GPRASP3: (potential, p 3.44e-4)
- GPX7: (potential, p 1.36e-4)
- GRK6: (potential, p 5.47e-4)
- GRTP1: (potential, p 6.53e-5)
- GTF2A2: (potential, p 5.44e-4)
- GTF2F2: (potential, p 4.24e-4)
- GTSE1: (potential, p 1.69e-4)
- GUSB: (potential, p 6.76e-4)
- GYG1: (potential, p 1.08e-4)
- H2AC6: (potential, p 5.27e-4)
- H2AZ1: (potential, p 1.98e-4)
- H2AZ2: (potential, p 8.45e-5)
- H2BC11: (potential, p 3.97e-4)
- H2BC8 (H2B clustered histone 8): (potential, p 2.58e-4)
- HADH: (potential, p 2.02e-4)
- HAUS3: (potential, p 5.52e-5)
- HAX1: (potential, p 6.25e-4)
- HDAC2: (potential, p 2.40e-5)
- HDAC8: (potential, p 3.62e-6)
- HECTD4: (potential, p 7.00e-4)
- HERPUD2: (potential, p 2.43e-4)
- HEXB: (potential, p 4.75e-7)
- HILPDA: (potential, p 8.88e-7)
- HINT1: (potential, p 1.47e-4)
- HIPK3: (potential, p 9.17e-5)
- HLTF (helicase like transcription factor): (potential, p 9.43e-4)
- HMBS: (potential, p 1.09e-4)
- HMCES: (potential, p 5.08e-4)
- HMGN1: (potential, p 4.53e-5)
- HMMR: (potential, p 1.83e-4)
- HNRNPAB: (potential, p 7.79e-5)
- HNRNPH1: (potential, p 2.18e-4)
- HNRNPH3: (potential, p 7.56e-4)
- HNRNPL: (potential, p 9.00e-4)
- HNRNPR: (potential, p 9.76e-5)
- HOXA11: (potential, p 7.46e-5)
- HPS5: (potential, p 8.65e-5)
- HRCT1: (potential, p 7.65e-4)
- HS2ST1: (potential, p 3.78e-4)
- HSPA14: (potential, p 1.45e-5)
- HSPA4L (heat shock protein family A (Hsp70) member 4 like): (potential, p 1.08e-4)
- HSPA9: (potential, p 7.23e-6)
- HTRA3: (potential, p 2.49e-4)
- HYPK: (potential, p 8.27e-4)
- IDH1 (isocitrate dehydrogenase (NADP(+)) 1): (potential, p 5.77e-6)
- IDH3A: (potential, p 6.15e-4)
- IER3 (immediate early response 3): (potential, p 7.37e-4)
- IFRD1: (potential, p 1.43e-4)
- IFT25: (potential, p 1.05e-5)
- IFTAP (intraflagellar transport associated protein): (potential, p 2.98e-5)
- IL11RA: (potential, p 5.81e-5)
- IL13RA1: (potential, p 1.42e-5)
- IMPA1: (potential, p 8.04e-4)
- IMPDH2: (potential, p 1.23e-4)
- INCA1: (potential, p 6.20e-4)
- INCENP: (potential, p 6.69e-5)
- INHBE: (potential, p 6.08e-4)
- INTS8: (potential, p 1.27e-5)
- INTU: (potential, p 3.42e-4)
- IPO11: (potential, p 7.43e-4)
- IPO8: (potential, p 3.23e-4)
- IQGAP2: (potential, p 8.85e-5)
- IQSEC1: (potential, p 5.29e-4)
- ISY1: (potential, p 2.25e-4)
- ITGB3: (potential, p 6.40e-4)
- ITGB5: (potential, p 8.73e-4)
- JPH2: (potential, p 1.48e-4)
- KAT2A: (potential, p 7.63e-5)
- KATNIP: (potential, p 5.69e-4)
- KCMF1 (potassium channel modulatory factor 1): (potential, p 1.80e-4)
- KDM3A: (potential, p 3.86e-4)
- KDM5A (lysine demethylase 5A): (potential, p 9.53e-4)
- KHDRBS1 (KH RNA binding domain containing, signal transduction associated 1): (potential, p 3.54e-4)
- KHNYN: (potential, p 1.12e-4)
- KIAA1143: (potential, p 6.17e-5)
- KIF20A: (potential, p 1.17e-5)
- KIF23: (potential, p 1.64e-4)
- KIF2A: (potential, p 9.89e-6)
- KIF4A (kinesin family member 4A): (potential, p 8.60e-5)
- KIF9: (potential, p 2.25e-4)
- KLHDC10: (potential, p 1.75e-4)
- KLHL11: (potential, p 3.46e-4)
- KNSTRN: (potential, p 6.23e-4)
- KPNB1: (potential, p 2.31e-4)
- KRABD4: (potential, p 2.51e-4)
- KRI1: (potential, p 1.01e-5)
- KRIT1: (potential, p 2.11e-4)
- KRT10: (potential, p 2.79e-4)
- LACTB: (potential, p 6.58e-4)
- LAMC1: (potential, p 2.67e-4)
- LAMP2: (potential, p 8.29e-4)
- LAMTOR4: (potential, p 4.13e-5)
- LARS1: (potential, p 9.75e-5)
- LDHA: (potential, p 8.71e-7)
- LIG1: (potential, p 1.39e-4)
- LIN37: (potential, p 6.99e-4)
- LMBR1: (potential, p 4.23e-4)
- LMBRD2: (potential, p 3.37e-5)
- LMNB1: (potential, p 6.99e-4)
- LMO4: (potential, p 1.21e-5)
- LMTK2: (potential, p 2.58e-4)
- LNPK: (potential, p 3.73e-4)
- LOX: (potential, p 5.24e-4)
- LRIF1: (potential, p 7.62e-4)
- LRR1: (potential, p 9.29e-7)
- LRRC20: (potential, p 3.16e-4)
- LRRC51: (potential, p 4.63e-4)
- LRRFIP2: (potential, p 5.04e-6)
- LSM10: (potential, p 1.37e-4)
- LSM3: (potential, p 5.23e-5)
- LSM8: (potential, p 4.38e-5)
- LTV1: (potential, p 1.91e-4)
- MACROD2: (potential, p 4.94e-4)
- MACROH2A1: (potential, p 2.97e-4)
- MAD2L2: (potential, p 5.16e-5)
- MADD: (potential, p 1.45e-4)
- MAK16: (potential, p 3.57e-4)
- MAN1A2: (potential, p 6.44e-6)
- MAP1A: (potential, p 8.23e-4)
- MAPK14: (potential, p 2.90e-4)
- MAPKAPK5: (potential, p 2.31e-4)
- MARCHF3: (potential, p 1.23e-4)
- MARCHF7: (potential, p 9.90e-4)
- MARK1: (potential, p 6.10e-6)
- MASTL: (potential, p 1.86e-4)
- MATN2: (potential, p 4.08e-4)
- MB: (potential, p 5.94e-5)
- MBNL3: (potential, p 1.04e-5)
- MCCC2: (potential, p 3.31e-4)
- MCM4: (potential, p 9.02e-5)
- MCM6: (potential, p 4.56e-4)
- MCM7: (potential, p 4.00e-5)
- MCMDC2: (potential, p 1.21e-4)
- MCOLN1: (potential, p 4.86e-4)
- MCPH1: (potential, p 1.10e-4)
- MCU: (potential, p 9.86e-4)
- ME2: (potential, p 9.04e-4)
- MEAF6: (potential, p 9.48e-5)
- MED1: (potential, p 1.02e-4)
- MED17: (potential, p 1.10e-4)
- MELK: (potential, p 2.10e-4)
- MELTF: (potential, p 7.74e-4)
- METAP2: (potential, p 4.58e-4)
- METTL18: (potential, p 2.17e-4)
- METTL25: (potential, p 7.16e-5)
- METTL2B: (potential, p 4.26e-4)
- METTL4: (potential, p 6.99e-4)
- METTL6: (potential, p 9.27e-6)
- MILR1: (potential, p 5.97e-4)
- MITD1: (potential, p 5.85e-4)
- MIX23: (potential, p 1.35e-5)
- MKI67: (potential, p 5.49e-5)
- MLH3: (potential, p 5.25e-5)
- MMADHC (metabolism of cobalamin associated D): (potential, p 6.19e-4)
- MMP1: (potential, p 2.45e-5)
- MNS1: (potential, p 2.73e-4)
- MORC4: (potential, p 9.83e-4)
- MORN3: (potential, p 8.80e-4)
- MPP2: (potential, p 6.49e-5)
- MRGBP (MRG domain binding protein): (potential, p 4.75e-4)
- MRM2: (potential, p 9.09e-4)
- MRPL20: (potential, p 2.65e-4)
- MRPL33: (potential, p 8.66e-4)
